Severe Congenital Microcephaly
Homo sapiens, DisGeNET, all sources

UMLS: C3853041
Class: Disease or Syndrome; Congenital Abnormality

Score 0.3 or more (31):
- BUB1B (BUB1 mitotic checkpoint serine/threonine kinase B)
- DYNC1H1 (dynein cytoplasmic 1 heavy chain 1)
- DNMT3A (DNA methyltransferase 3 alpha)
- ERCC6 (ERCC excision repair 6, chromatin remodeling factor)
- FOXG1 (forkhead box G1)
- KIF2A (kinesin family member 2A)
- KIF5C (kinesin family member 5C)
- ORC1 (origin recognition complex subunit 1)
- SLC2A1 (solute carrier family 2 member 1)
- TBCD (tubulin folding cofactor D)
- TCF4 (transcription factor 4)
- TUBG1 (tubulin gamma 1)
- H4C3 (H4 clustered histone 3)
- CASK (calcium/calmodulin dependent serine protein kinase)
- DNM1L (dynamin 1L)
- PQBP1 (polyglutamine binding protein 1)
- TRAIP (TRAF interacting protein)
- STAMBP (STAM binding protein)
- PLK4 (polo like kinase 4)
- PNKP (polynucleotide kinase 3'-phosphatase)
- SIN3A (SIN3 transcription regulator family member A)
- KIFBP (kinesin family binding protein)
- DONSON (DNA replication fork stabilization factor DONSON)
- ZC4H2 (zinc finger C4H2-type containing)
- TSEN34 (tRNA splicing endonuclease subunit 34)
- CEP63 (centrosomal protein 63)
- TSEN2 (tRNA splicing endonuclease subunit 2)
- MFSD2A (MFSD2 lysolipid transporter A, lysophospholipid)
- TSEN54 (tRNA splicing endonuclease subunit 54)
- WDR62 (WD repeat domain 62)
- MIR17HG (miR-17-92a-1 cluster host gene)

Score below 0.1, mostly text-mined (4):
AP4M1, PHGDH, NDE1, CLPB
